Organism: Homo sapiens
Source: Harmonizome dataset CTD Gene-Chemical Interactions
Set type: chemical
Association: gene-chemical associations by manual literature curation
Measurement: association by literature curation

Genes (7):
RXRA, PROX1, IL1B, NR1I2, BGLAP, F7, F10

Gene set: Vitamin K 2
Link: http://ctdbase.org/detail.go?type=chem&acc=D024482
